TXK
Homo sapiens, Harmonizome dataset Kinase Library Tyrosine Kinome Atlas

TXK tyrosine kinase.  (NCBI Entrez Gene Database, 7294)

Set type: kinase
Association: substrate-kinase associations from high-thorughput and low-thoroughput phosphoproteomics data
Measurement: protein expression by mass spectrometry

Genes (100):
- LSM14B (LSM family member 14B)
- ARHGEF15 (Rho guanine nucleotide exchange factor 15)
- NFYA (nuclear transcription factor Y subunit alpha)
- GPR19 (G protein-coupled receptor 19)
- RRM1 (ribonucleotide reductase catalytic subunit M1)
- UBE2E1 (ubiquitin conjugating enzyme E2 E1)
- UBE2E3 (ubiquitin conjugating enzyme E2 E3)
- UBE2E2 (ubiquitin conjugating enzyme E2 E2)
- TAMALIN (trafficking regulator and scaffold protein tamalin)
- DAPP1 (dual adaptor of phosphotyrosine and 3-phosphoinositides 1)
- FHIT (fragile histidine triad diadenosine triphosphatase)
- CD200R1 (CD200 receptor 1)
- SIPA1L1 (signal induced proliferation associated 1 like 1)
- SCAF8 (SR-related CTD associated factor 8)
- KAT2A (lysine acetyltransferase 2A)
- MLEC (malectin)
- SRCIN1 (SRC kinase signaling inhibitor 1)
- GUCY1B1 (guanylate cyclase 1 soluble subunit beta 1)
- PCYOX1 (prenylcysteine oxidase 1)
- VCP (valosin containing protein)
- EXPH5 (exophilin 5)
- UNC119 (unc-119 lipid binding chaperone)
- HNRNPA0 (heterogeneous nuclear ribonucleoprotein A0)
- LILRB1 (leukocyte immunoglobulin like receptor B1)
- CSNK2A2 (casein kinase 2 alpha 2)
- SNRNP200 (small nuclear ribonucleoprotein U5 subunit 200)
- UBA7 (ubiquitin like modifier activating enzyme 7)
- RABGAP1L (RAB GTPase activating protein 1 like)
- ZNF169 (zinc finger protein 169)
- DPH6 (diphthamine biosynthesis 6)
- UQCR10 (ubiquinol-cytochrome c reductase, complex III subunit X)
- DOK3 (docking protein 3)
- GEMIN8 (gem nuclear organelle associated protein 8)
- F5 (coagulation factor V)
- CYP19A1 (cytochrome P450 family 19 subfamily A member 1)
- FKBP6 (FKBP prolyl isomerase family member 6 (inactive))
- FNBP1 (formin binding protein 1)
- ARAP3 (ArfGAP with RhoGAP domain, ankyrin repeat and PH domain 3)
- KAT2B (lysine acetyltransferase 2B)
- PARVB (parvin beta)
- HAVCR1 (hepatitis A virus cellular receptor 1)
- RFTN1 (raftlin, lipid raft linker 1)
- PTPRB (protein tyrosine phosphatase receptor type B)
- CEP89 (centrosomal protein 89)
- CD300LB (CD300 molecule like family member b)
- VPS35 (VPS35 retromer complex component)
- FCMR (Fc mu receptor)
- DOK2 (docking protein 2)
- NYAP2 (neuronal tyrosine-phosphorylated phosphoinositide-3-kinase adaptor 2)
- AP1AR (adaptor related protein complex 1 associated regulatory protein)
- PPBP (pro-platelet basic protein)
- NCK2 (NCK adaptor protein 2)
- LOC102725035 (leukocyte immunoglobulin-like receptor subfamily B member 3)
- LILRB2 (leukocyte immunoglobulin like receptor B2)
- TCHP (trichoplein keratin filament binding)
- STARD13 (StAR related lipid transfer domain containing 13)
- EHD4 (EH domain containing 4)
- EPHA7 (EPH receptor A7)
- SF3A3 (splicing factor 3a subunit 3)
- MX2 (MX dynamin like GTPase 2)
- RPL36AL (ribosomal protein L36a like)
- GBF1 (golgi brefeldin A resistant guanine nucleotide exchange factor 1)
- FBXO9 (F-box protein 9)
- ZCCHC3 (zinc finger CCHC-type containing 3)
- VPS28 (VPS28 subunit of ESCRT-I)
- ARHGEF10 (Rho guanine nucleotide exchange factor 10)
- NFKB1 (nuclear factor kappa B subunit 1)
- RPS29 (ribosomal protein S29)
- PDXDC1 (pyridoxal dependent decarboxylase domain containing 1)
- RBM25 (RNA binding motif protein 25)
- FYB2 (FYN binding protein 2)
- ELP3 (elongator acetyltransferase complex subunit 3)
- SLC6A8 (solute carrier family 6 member 8)
- SLC4A1AP (solute carrier family 4 member 1 adaptor protein)
- PARVA (parvin alpha)
- NDUFB5 (NADH:ubiquinone oxidoreductase subunit B5)
- CHERP (calcium homeostasis endoplasmic reticulum protein)
- SIRT2 (sirtuin 2)
- PREP (prolyl endopeptidase)
- RTN3 (reticulon 3)
- NCKAP5 (NCK associated protein 5)
- OPHN1 (oligophrenin 1)
- RAC1 (Rac family small GTPase 1)
- SLC25A24 (solute carrier family 25 member 24)
- GTF2E1 (general transcription factor IIE subunit 1)
- ENO2 (enolase 2)
- TEX2 (testis expressed 2)
- SEZ6L2 (seizure related 6 homolog like 2)
- ATG2B (autophagy related 2B)
- EIF3M (eukaryotic translation initiation factor 3 subunit M)
- AFG2B (AAA ATPase AFG2B)
- CEACAM3 (CEA cell adhesion molecule 3)
- LNPEP (leucyl and cystinyl aminopeptidase)
- ZC3HAV1L (ZC3HAV1 like)
- CMPK1 (cytidine/uridine monophosphate kinase 1)
- JUN (Jun proto-oncogene, AP-1 transcription factor subunit)
- ARHGEF10L (Rho guanine nucleotide exchange factor 10 like)
- C9orf78 (chromosome 9 open reading frame 78)
- LCP2 (lymphocyte cytosolic protein 2)
- LANCL1 (LanC like glutathione S-transferase 1)
